# protein quality control for misfolded or incompletely synthesized proteins

Organism: Schizosaccharomyces pombe
Source: Gene Ontology annotations
Aspect: biological process
Evidence codes: IBA biological aspect of ancestor; IEA electronic annotation; ISO sequence orthology

The chemical reactions and pathways resulting in the breakdown of misfolded or attenuated proteins.

Genes annotated directly (3):
- lon1 (Lon protease): involved in, IEA; IBA
- ngl1 (peptide N-glycanase): involved in, ISO
- pca1 (metacaspase Pca1): involved in, ISO

Genes annotated directly: involved in, IBA (4):
- yme1 (i-AAA protease Yme1)
- mgr3 (TPR repeat-containing protein)
- afg1 (AFG1 family ATPase)
- oma1 (metallopeptidase Oma1)

Further genes annotated to more specific terms (15):
bag102, cdc48, cut8, doa10, fes1, mas5, mdl1, pib1, psi1, san1, ubc6, ubc7, ubp3, uch2, yta12

Identifier: GO:0006515
Synonyms: degradation of misfolded or incompletely synthesized proteins; misfolded or incompletely synthesized protein breakdown; misfolded or incompletely synthesized protein catabolic process; misfolded or incompletely synthesized protein catabolism; misfolded or incompletely synthesized protein degradation; protein quality control (PQC)
Parent terms: is a protein catabolic process
Child terms with annotated genes: nuclear protein quality control by the ubiquitin-proteasome system (6); cytoplasm protein quality control (7); mitochondrial protein quality control (5)
